Gene set: TG(24:1(15Z)/22:4(7Z,10Z,13Z,16Z)/22:5(4Z,7Z,10Z,13Z,16Z))
Species: Homo sapiens
Database: Harmonizome dataset HMDB Metabolites of Enzymes
Link: http://www.hmdb.ca/metabolites/HMDB52261
Set type: metabolite
Association: protein-metabolite associations by manual literature curation
Measurement: association by literature curation

Genes (34):
- LPL (lipoprotein lipase)
- PNPLA3 (patatin like domain 3, 1-acylglycerol-3-phosphate O-acyltransferase)
- LIPC (lipase C, hepatic type)
- MOGAT2 (monoacylglycerol O-acyltransferase 2)
- MTTP (microsomal triglyceride transfer protein)
- CD36 (CD36 molecule (CD36 blood group))
- PNLIPRP2 (pancreatic lipase related protein 2 (gene/pseudogene))
- DGAT1 (diacylglycerol O-acyltransferase 1)
- CPT2 (carnitine palmitoyltransferase 2)
- CES1 (carboxylesterase 1)
- MOGAT3 (monoacylglycerol O-acyltransferase 3)
- PNPLA4 (patatin like domain 4, phospholipase and triacylglycerol lipase)
- APOB (apolipoprotein B)
- P4HB (prolyl 4-hydroxylase subunit beta)
- APOC3 (apolipoprotein C3)
- CPT1B (carnitine palmitoyltransferase 1B)
- APOA1 (apolipoprotein A1)
- APOA4 (apolipoprotein A4)
- APOA5 (apolipoprotein A5)
- CETP (cholesteryl ester transfer protein)
- MOGAT1 (monoacylglycerol O-acyltransferase 1)
- APOE (apolipoprotein E)
- LIPG (lipase G, endothelial type)
- PLB1 (phospholipase B1)
- LIPA (lipase A, lysosomal acid type)
- LIPE (lipase E, hormone sensitive type)
- CEL (carboxyl ester lipase)
- DGAT2 (diacylglycerol O-acyltransferase 2)
- MGLL (monoglyceride lipase)
- LIPF (lipase F, gastric type)
- PNLIPRP1 (pancreatic lipase related protein 1)
- PNLIP (pancreatic lipase)
- CPT1A (carnitine palmitoyltransferase 1A)
- SLC27A1 (solute carrier family 27 member 1)
